# positive regulation of nucleotide-binding oligomerization domain containing 2 signaling pathway (GO:0070434)

Organism: Homo sapiens
Source: miEAA, GO Annotations indirect mature

microRNAs (127):
hsa-miR-495-3p, hsa-miR-324-3p, hsa-miR-548aj-3p, hsa-miR-8081, hsa-miR-5680, hsa-miR-7-2-3p, hsa-miR-18a-3p, hsa-miR-34c-5p, hsa-miR-186-5p, hsa-miR-548p, hsa-miR-142-3p, hsa-miR-197-3p, hsa-miR-34a-5p, hsa-miR-302b-5p, hsa-miR-125b-5p, hsa-miR-548aq-3p, hsa-miR-149-5p, hsa-miR-221-3p, hsa-miR-328-3p, hsa-miR-6499-3p, hsa-miR-3613-3p, hsa-miR-181a-5p, hsa-let-7b-5p, hsa-miR-545-3p, hsa-miR-548j-3p,
hsa-miR-7977, hsa-miR-6750-5p, hsa-miR-548d-3p, hsa-miR-335-5p, hsa-miR-6865-5p, hsa-miR-132-3p, hsa-miR-25-3p, hsa-miR-6507-3p, hsa-miR-570-3p, hsa-miR-302d-5p, hsa-miR-423-3p, hsa-miR-6838-5p, hsa-miR-181b-5p, hsa-miR-1226-3p, hsa-miR-449b-5p, hsa-miR-3160-3p, hsa-miR-5688, hsa-miR-579-3p, hsa-miR-548h-3p, hsa-miR-1292-5p, hsa-miR-664b-3p, hsa-miR-484, hsa-miR-10a-5p, hsa-miR-4668-3p, hsa-miR-548z,
hsa-miR-937-5p, hsa-miR-425-3p, hsa-miR-548ah-3p, hsa-miR-497-5p, hsa-miR-4424, hsa-miR-4729, hsa-miR-22-3p, hsa-miR-146b-5p, hsa-miR-5696, hsa-miR-340-5p, hsa-miR-940, hsa-miR-7-1-3p, hsa-miR-424-5p, hsa-miR-548x-3p, hsa-miR-548am-3p, hsa-miR-4682, hsa-miR-193b-3p, hsa-miR-4255, hsa-miR-595, hsa-miR-124-3p, hsa-miR-877-3p, hsa-miR-151a-5p, hsa-miR-548bb-3p, hsa-miR-1276, hsa-miR-92a-3p,
hsa-miR-296-3p, hsa-miR-524-5p, hsa-miR-6849-3p, hsa-miR-146a-5p, hsa-miR-496, hsa-miR-627-5p, hsa-miR-6815-5p, hsa-miR-6822-5p, hsa-miR-455-3p, hsa-miR-378a-5p, hsa-miR-548ac, hsa-miR-548au-3p, hsa-miR-4496, hsa-miR-181c-5p, hsa-miR-548c-3p, hsa-miR-449a, hsa-miR-615-3p, hsa-miR-652-3p, hsa-miR-520d-5p, hsa-miR-212-3p, hsa-miR-15b-5p, hsa-miR-4262, hsa-miR-6073, hsa-miR-548ae-3p, hsa-miR-1296-5p,
hsa-miR-378a-3p, hsa-miR-130b-5p, hsa-miR-6788-3p, hsa-miR-183-5p, hsa-miR-106b-5p, hsa-miR-3163, hsa-miR-195-5p, hsa-miR-339-5p, hsa-miR-4709-5p, hsa-miR-505-3p, hsa-miR-92b-3p, hsa-miR-6735-3p, hsa-miR-324-5p, hsa-miR-330-5p, hsa-miR-3674, hsa-miR-10b-5p, hsa-miR-16-5p, hsa-miR-331-3p, hsa-miR-5588-3p, hsa-miR-15a-5p, hsa-miR-361-5p, hsa-miR-223-5p, hsa-miR-664a-3p, hsa-miR-326, hsa-miR-181d-5p,
hsa-miR-30d-5p, hsa-miR-744-5p
